mating response: normal
Candida albicans SC5314, Candida Genome Database phenotype annotations

The interaction between organisms leading to mating.

Genes whose perturbation gives this phenotype (1):
- SST2 (GTPase-activating protein): null, heterozygous diploid, classical genetics, reintegrant PMID:16400182
